Organism: Homo sapiens
Source: Gene Ontology annotations
Aspect: molecular function
Evidence codes: IBA biological aspect of ancestor; IDA direct assay; IEA electronic annotation

Genes annotated directly (2):
- SETD3 (SET domain containing 3, actin N3(tau)-histidine methyltransferase): enables, IDA PMID:30526847; IDA PMID:30626964; IDA PMID:30785395; IDA PMID:31388018; 3 more
- METTL18 (methyltransferase 18, RPL3 N3(tau)-histidine): enables, IDA PMID:33693809; IDA (has input RPL3; part of regulation of translational elongation) PMID:35674491; IEA; IBA

GO term: protein-L-histidine N-tele-methyltransferase activity
Catalysis of the reaction: L-histidyl-[protein] + S-adenosyl-L-methionine = N(tele)-methyl-L-histidyl-[protein] + S-adenosyl-L-homocysteine.
Identifier: GO:0018064
Synonyms: peptidyl-histidine N-methyltransferase activity
Parent terms: is a N-methyltransferase activity; is a protein methyltransferase activity; is a S-adenosylmethionine-dependent methyltransferase activity
